# COPS5

Organism: Homo sapiens
Source: miEAA, NPInter mature

microRNAs (2):
- hsa-miR-10b-3p
- hsa-miR-490-3p
